tRNA transport
Xenopus laevis, Gene Ontology annotations

The directed movement of tRNA, transfer ribonucleic acid, into, out of or within a cell, or between cells, by means of some agent such as a transporter or pore.

Identifier: GO:0051031
Parent terms: is a RNA transport
Child terms with annotated genes: tRNA export from nucleus (1)
Aspect: biological process
Evidence codes: ISS sequence or structural similarity

Genes annotated directly (1):
- ybx1.L (Y-box binding protein 1 L homeolog): acts upstream of or within, ISS

Further genes annotated to more specific terms (1):
xpot.S
